DISP3 (Homo sapiens): relations recorded in curated interaction databases

DISP3 interacts with CA2 (IntAct/HPRD) [PMID 16169070]; CEACAM5 (HPRD) [PMID 16169070]; DDX21 (IntAct/BioGRID) [PMID 30021884]; MDFI (IntAct) [PMID 16169070]; MTNR1B (IntAct/BioGRID) [PMID 26514267]; MYCBP (IntAct/BioGRID/HPRD) [PMID 16169070]; RASGRP2 (IntAct/BioGRID/HPRD) [PMID 16169070]; RPS14 (IntAct/BioGRID) [PMID 30021884].